# TG(18:4(6Z,9Z,12Z,15Z)/14:1(9Z)/22:6(4Z,7Z,10Z,13Z,16Z,19Z))

Organism: Homo sapiens
Source: Harmonizome dataset HMDB Metabolites of Enzymes
Set type: metabolite
Association: protein-metabolite associations by manual literature curation
Measurement: association by literature curation

Genes (34):
- PNLIPRP1 (pancreatic lipase related protein 1)
- PNPLA4 (patatin like domain 4, phospholipase and triacylglycerol lipase)
- MOGAT1 (monoacylglycerol O-acyltransferase 1)
- LIPC (lipase C, hepatic type)
- MGLL (monoglyceride lipase)
- PNPLA3 (patatin like domain 3, 1-acylglycerol-3-phosphate O-acyltransferase)
- CES1 (carboxylesterase 1)
- APOA4 (apolipoprotein A4)
- LIPE (lipase E, hormone sensitive type)
- CPT1A (carnitine palmitoyltransferase 1A)
- CPT2 (carnitine palmitoyltransferase 2)
- CEL (carboxyl ester lipase)
- CPT1B (carnitine palmitoyltransferase 1B)
- APOC3 (apolipoprotein C3)
- APOA1 (apolipoprotein A1)
- CETP (cholesteryl ester transfer protein)
- MOGAT2 (monoacylglycerol O-acyltransferase 2)
- LPL (lipoprotein lipase)
- LIPA (lipase A, lysosomal acid type)
- MTTP (microsomal triglyceride transfer protein)
- SLC27A1 (solute carrier family 27 member 1)
- P4HB (prolyl 4-hydroxylase subunit beta)
- DGAT1 (diacylglycerol O-acyltransferase 1)
- APOA5 (apolipoprotein A5)
- CD36 (CD36 molecule (CD36 blood group))
- APOE (apolipoprotein E)
- PNLIPRP2 (pancreatic lipase related protein 2 (gene/pseudogene))
- LIPF (lipase F, gastric type)
- MOGAT3 (monoacylglycerol O-acyltransferase 3)
- APOB (apolipoprotein B)
- PNLIP (pancreatic lipase)
- DGAT2 (diacylglycerol O-acyltransferase 2)
- LIPG (lipase G, endothelial type)
- PLB1 (phospholipase B1)

Link: http://www.hmdb.ca/metabolites/HMDB55403
